# alveolus smooth muscle

Organism: Mus musculus
Source: Alliance of Genome Resources curated wild-type expression
Aspect: anatomical structure

Genes expressed here (1):
- Smad1 (SMAD family member 1): (TS28, immunohistochemistry) PMID:17823941

Identifier: EMAPA:35122
Parent terms: is a respiratory system smooth muscle; part of alveolar system
